Organism: Drosophila melanogaster
Source: Alliance of Genome Resources disease annotations
Evidence codes: IEA electronic annotation

Associated genes (1):
- arr (arrow): implicated via orthology, IEA based on LRP5 (Hsa)

Disease: exudative vitreoretinopathy 4
An exudative vitreoretinopathy that has material basis in homozygous, compound heterozygous, or heterozygous mutation in the LRP5 gene on chromosome 11q13.2.
Identifier: DOID:0111411
Synonyms: EVR4
Parent terms: is a exudative vitreoretinopathy; is a autosomal genetic disease
